Transcription factor: MAFB (MAF bZIP transcription factor B)
Species: Homo sapiens
Database: ChEA3 tissue library, other lower GI
Content: genes co-expressed with the factor in samples of this tissue

Co-expressed genes (300):
ITGB2, CD14, CHI3L1, SPI1, MYO1F, ITGAM, CTD-3187F8.7, LAPTM5, NLRP3, TREML5P, HCK, CSF3R, LILRB2, FCGR2A, TREM1, CD163, PTAFR, PIK3R5, FGR, MMP9, VSIG4, JAK3, THEMIS2, CTC-311G1.2, MCEMP1,
CSF2RB, HK3, SELP, NCF2, HSPA7, SLC15A3, ADAMTS4, SIGLEC5, LILRB3, PTGES, LRRC25, C3AR1, SLC11A1, RP1-229K20.5, CHIT1, ALOX5, CHST15, CEBPB, RP11-810H18.1, SIGLEC1, PLAUR, WAS, TNFRSF1B, MYO1G, FPR1,
IL1B, OR52E6, AQP9, SIGLEC9, HSPA6, PLEK, CXCL8, OR6K4P, GPR84, PECAM1, CNN3P1, LYN, CYTH4, ALOX5AP, OSM, FERMT3, NCF1C, RGS19, ADAM8, NCF1, FPR2, C5AR1, SLA, CCR1, SRGN,
ZNF385A, SIGLEC20P, OR10R1P, FES, LILRA3, SERPINB2, CXCL1, ADGRE5, CD300LF, RP11-126O22.4, SLC43A3, PI15, IL18RAP, CTSH, FRG2JP, THBS1, CD93, KCNAB2, RP1-229K20.8, BCL2A1, PTX3, RPL7P30, FMNL1, PREX1, LSP1,
ITGAX, MARCO, UNC13D, SLC2A3, FAM20C, SOCS3, ACVRL1, MIX23P2, MTCO2P5, IL1A, AC007383.6, RP11-6B19.3, NFKBIA, IL1R2, SERPINE1, CCL3, TUBB6, RP11-120K18.3, SELL, RP11-787D11.1, C19orf38, NAMPTP1, TIMP1, CCL2, RP11-186O14.7,
CXCL6, S1PR1, APOBEC3AP1, NCF4, MMP1, CXCL5, PPM1F, RP11-728D14.6, CEACAM4, VSIR, CYBB, TREML4, PTPRE, COL5A3, RP11-97N10.1, LILRB1, RP4-576H24.2, CETN1, OR51A1P, LCP2, MGP, GPR42, HSPA2, LILRA1, TREML2,
PDPN, PDLIM4, STAB1, S100A8, APLN, CCL4, MS4A7, S100A9, ICAM1, SLAMF8, TEX19, RP11-335F8.2, OAZ1, FCER1G, MMP8, FGD3, ITGA5, TLR8, SDR42E1P5, SELPLG, CXCR1, PLEKHO2, OFD1P7Y, IRAK3, CD53,
PDE1B, TNC, C1QA, RETN, CSF1R, GPSM3, AL672296.1, HSPA1A, C1QTNF1, MTND5P32, IMPDH1, FCGR1CP, TNFAIP6, BIN2, EGFL7, RP11-1033H12.3, CXCL3, HAPLN3, PLCB2, PTGS2, MNDA, SAMSN1, NFAM1, RELB, GAS7,
NLRC4, RSPO3, NFE2, AC079325.6, IER5, APOE, ARHGAP30, LILRA6, NFKB2, PIK3AP1, RP11-925D8.3, PLAU, VWFP1, PFKFB3, TMIGD3, NCF1B, RP11-47G11.2, SIRPD, PF4, SELE, RP11-159J3.1, ACP5, SRPX, TSPAN4, GRK6,
OR2BH1P, MAPK6P4, HNRNPFP1, GLIPR2, CSF3, NINJ1, OR5M13P, RCBTB2P1, ACSL1, PKIG, SDHDP1, CAV1, SMIM3, PYCARD, IL18R1, SH2D3C, GU182360.3, CAVIN3, NAMPT, OR4L1, C1QB, NOTCH4, SIPA1, AC018755.18, DOK3,
ARHGAP45, RP11-321E2.5, GM2A, ACAP1, LINC02572, DUX4L28, RP11-767C6.1, TUBB4BP4, MTMR9LP, HCLS1, RP11-697E23.1, MTND3P12, IFI6, CDH5, ITPKB, DUX4L16, SLC4A1APP2, LILRA5, RP11-441A11.1, SNX33P1, BBLN, IL24, STSP1, TLR2, CFAP144P2,
NOD1, RP11-51L5.4, AC007064.29, AC016694.2, BNIP3P2, COTL1P1, GCNT1P5, MTCYBP1, MTCYBP20, OR10AG1, OR10U1P, OR2Y1, OR5BE1P, RP11-26C10.1, RP11-655G22.2, TNN, AC079325.5, AC007325.4, ICAM3, AC018634.9, S100A12, SIRPA, OR10R3P, NAMPTP3, RPS9
